Relations of Homo sapiens SLC29A3 in MSigDB transcription factor motif sets, through Pathway Commons

SLC29A3 has its expression controlled by PITX2.